Midbrain_hindbrain, Brain
Homo sapiens, singleCellBase

Papers: Organoid single-cell genomic atlas uncovers human-specific features of brain development
Tissue: Brain

Markers, PMID 31619793 (38):
TUBA1A MAB21L1 GAP43 NSG2 ELAVL2 MAP1B NHLH2 NEFM NRN1 TUBB2B NEFL MLLT11 APLP1 STMN2 LHX9 PRB4 STMN4 NSG1 SCG2 I PPP1R1A ZIC1 MAPT PCSK1N GNG3
TAGLN3 MAP6 STMN1 UCHL1 KCNQ1OT1 NT SCG5 NOVA1 BASP1 TUBB2A RTN1 DNER NHLH1
